Organism: Homo sapiens
Source: ChEA3 tissue library, upper GI
Content: genes co-expressed with the factor in samples of this tissue

Co-expressed genes (300):
MIX23P3, SHISA8, RP11-106E7.1, RPS4XP20, HDAC1P1, RBMX2P1, AC067945.3, RP11-87C12.2, RP11-927P21.12, HSPE1P13, AC005488.11, NIFKP6, TCHH, CENPIP1, RP11-143E21.1, RP11-111A24.2, TGIF1P1, RPSAP12, WNT10B, RP11-398A8.1, SETP4, RP13-279N23.2, TM4SF19-DYNLT2B, NPAS1, RP11-588L15.1,
RPL3P10, RP11-1042B17.1, FABP5P3, AC074367.1, ATP5MC1P6, PLEKHM1P1, CPNE6, CCT6P2, RP13-235E23.1, CCND3P1, AC005262.4, LHX4, CDC20B, RXRG, PSMA4, SLC4A11, GMNC, RPSAP31, LYRM1, RPL23AP44, CCDC83, RPS7P8, ZNF350, URAHP, FNDC11,
OR12D3, RP11-562I5.2, PAEP, CTD-2384B9.1, ATP5MGP2, AC009336.19, ASS1P7, RUMY1, KRT18P32, HMGB1P12, KCNK1, MTND4P34, KNCN, CLEC5A, IGFL1, SLC9C1, COL4A3, KRTAP9-8, NTAN1P2, C7orf57, RP11-18B3.2, PLA2G4A, PARP10, CTD-3193K9.1, RP11-778J16.2,
TSLIG3A, CTD-2616J11.11, HOMEZ, RPS3P7, AC006014.8, PIGHP1, MIPEPP1, BUB1, VCF2, RP11-288G3.3, RPS12P21, NIFK, SEC23B, RP11-213G2.1, AC069542.1, GAB4, AC092570.3, LPCAT4, LTV1, DHX58, MSMB, RTN4IP1, TRMT2A, MAP6D1, SINHCAFP1,
MYCL, LLNLR-285B5.1, ANKRD22, SLC17A9, HCRTR2, NRG4, RAB9B, CHMP1A, FBXO34, ALG10, PTH2, SORL1, DBIL5P2, TM7SF2, WASH7P, MTFR2, GAPDHP63, SLC25A33, MRPL58, ZFP28, CASP4, POLD2, RP11-10D7.5, RPL7AP69, SALL3,
IDNK, RPL23AP57, PHB1, DAGLA, EPCAM, KCNK7, RPL21P8, TMEM140, CHST9, TESK2, GPD1, PKMYT1, DSG2, RP11-561B11.2, S100A10, PDE6G, LRATD1, SLC5A8, RP11-538P18.1, RHEBP1, TIGD2, PAXX, SLAMF6, TMEM248, SERAC1,
METTL2A, RPL35AP33, SLC17A4, PTTG2, MRPL14, ADCY8, DOCK3, SPAG1, MAD1L1, RP11-724O16.1, SUSD4, PAQR4, PIGF, GZMA, CPNE7, HLA-H, PRSS45P, RNF207, AC021016.7, C5orf46, GAS2L1, SMG1P6, RPL29P19, PLXNC1, ZSCAN1,
CPLANE2, MYO5A, RASGRP1, IRF4, OR7E14P, EVA1A, CPSF3, HDAC11, FBXL6, MCAT, RHOA, RP11-327P2.7, MOB4, REEP6, WNT16, HS6ST2, AC007899.3, SULT1C2, RPL39P18, TPM3P4, SNX24, POU5F1P5, UBE2N, MDH2, PF4V1,
RP11-15H20.2, LZIC, RP11-471B18.1, PTRH2, REEP4, RPL21P13, GPR26, PIGU, RABEP2, FAM218A, AC006960.5, RUMY3, ABCD3, NAA35, RPL36AP13, ADIPOR2, LEPR, RPS3AP22, NAT1, NAA20, COQ2, ZNF878, EEF1A1P28, IPO13, AIMP2,
TMEM37, SLC7A13, MIOX, AC023283.1, SDHD, RP11-146B14.1, RP11-330L19.1, FARP2, RTRAF, HMGB3P4, POLR1G, NCAPH, H3C12, TM7SF3, NRSN2, RPS24P8, ABC7-42418200C9.1, RP11-454H13.1, C8orf74, CCNHP1, PEX19, CDKN2D, MLN, FAM120A, RASIP1,
RBMX2, C22orf15, WDR77, NUB1, CX3CR1, TOMM40L, PPIAL4F, BAZ1B, IFT52, SNAP47, MAPK3, HSPA8P16, RNF144A, TMED2, KLHL17, MMP15, DRG1, RP11-29O13.1, BZW2, CDK2AP2, RP11-365H23.1, WDR54, PLAA, RPL34P6, MFSD6L,
VPS35, C10orf95, C19orf33, RP11-433O3.1, UQCR10, ELF3, IL34, BCAP31, CH507-42P11.8, SMC5, FOXN4, WDR12, NRL, SMPDL3B, BCL2L11, PPIAP17, CTB-159G17.4, RPL29P7, SLC29A3, HSPE1P7, CFAP68, MATCAP2, URM1, HBEGF, PSPC1

Transcription factor: ZSCAN16 (zinc finger and SCAN domain containing 16)
